microRNA set: cardiac jelly development (GO:1905072)
Species: Homo sapiens
Database: miEAA, GO Annotations indirect mature

microRNAs (61):
hsa-miR-93-5p hsa-miR-4263 hsa-miR-4700-5p hsa-miR-6791-5p hsa-miR-17-5p hsa-let-7i-5p hsa-miR-6810-3p hsa-miR-548ah-5p hsa-miR-190a-3p hsa-miR-576-5p hsa-miR-8089 hsa-miR-6733-5p hsa-miR-4799-5p hsa-miR-3924 hsa-miR-3191-3p hsa-miR-342-5p hsa-miR-6810-5p hsa-miR-1277-5p hsa-miR-505-3p hsa-miR-20a-5p hsa-miR-6739-5p hsa-miR-22-3p hsa-miR-4667-5p hsa-miR-7155-5p hsa-miR-6826-3p
hsa-miR-526b-3p hsa-miR-4446-5p hsa-miR-3153 hsa-miR-6747-5p hsa-miR-519d-3p hsa-miR-4292 hsa-miR-4652-5p hsa-miR-137-3p hsa-miR-128-3p hsa-miR-4651 hsa-miR-450a-1-3p hsa-miR-6801-3p hsa-miR-6766-5p hsa-miR-26b-5p hsa-miR-3144-5p hsa-miR-6819-5p hsa-miR-6852-5p hsa-miR-106b-5p hsa-miR-6812-5p hsa-miR-744-5p hsa-miR-106a-5p hsa-miR-4664-5p hsa-miR-5011-5p hsa-miR-6737-5p hsa-miR-6756-5p
hsa-miR-3679-3p hsa-miR-206 hsa-miR-20b-5p hsa-miR-1226-3p hsa-miR-331-3p hsa-miR-335-5p hsa-miR-608 hsa-miR-4463 hsa-miR-124-3p hsa-miR-106b-3p hsa-miR-3609
